Organism: Homo sapiens
Source: Gene Ontology annotations
Aspect: molecular function
Evidence codes: EXP inferred from experiment; IDA direct assay; IEA electronic annotation

Genes annotated directly (2):
- IMPA2 (inositol monophosphatase 2): enables, EXP PMID:17068342; IEA
- IMPA1 (inositol monophosphatase 1): enables, EXP PMID:1377913; EXP PMID:17068342; EXP PMID:8068620; EXP PMID:8718889; 2 more

Further genes annotated to more specific terms (1):
- INPP5F (inositol polyphosphate-5-phosphatase F)

GO term: inositol monophosphate phosphatase activity
Catalysis of the reaction: myo-inositol phosphate + H2O = myo-inositol + phosphate.
Identifier: GO:0052834
Parent terms: is a inositol phosphate phosphatase activity
Child terms with annotated genes: inositol monophosphate 1-phosphatase activity (2); inositol monophosphate 3-phosphatase activity (2); inositol monophosphate 4-phosphatase activity (3)
